PAN3 (poly(A) specific ribonuclease subunit PAN3)
Homo sapiens, KEA3, BioGRID 2021 library

Content: binding partners from BioGRID

Interacting proteins (41):
- ELAVL1 (ELAV like RNA binding protein 1)
- PRC1 (protein regulator of cytokinesis 1)
- MOV10 (Mov10 RNA helicase)
- PABPC1 (poly(A) binding protein cytoplasmic 1)
- RC3H2 (ring finger and CCCH-type domains 2)
- R3HDM2 (R3H domain containing 2)
- CNOT9 (CCR4-NOT transcription complex subunit 9)
- TNRC6A (trinucleotide repeat containing adaptor 6A)
- RC3H1 (ring finger and CCCH-type domains 1)
- CPEB4 (cytoplasmic polyadenylation element binding protein 4)
- BICD1 (BICD cargo adaptor 1)
- XPO1 (exportin 1)
- PRRC2A (proline rich coiled-coil 2A)
- MEX3B (mex-3 RNA binding family member B)
- PAIP2 (poly(A) binding protein interacting protein 2)
- KIF14 (kinesin family member 14)
- YTHDF2 (YTH N6-methyladenosine RNA binding protein F2)
- LZTS2 (leucine zipper tumor suppressor 2)
- ZFP36 (ZFP36 zinc finger CCCH-type)
- HELZ (helicase with zinc finger)
- FAM120C (family with sequence similarity 120 member C)
- PABPC3 (poly(A) binding protein cytoplasmic 3)
- MARF1 (meiosis regulator and mRNA stability factor 1)
- TNRC6B (trinucleotide repeat containing adaptor 6B)
- YTHDF3 (YTH N6-methyladenosine RNA binding protein F3)
- GARRE1 (granule associated Rac and RHOG effector 1)
- ANLN (anillin, actin binding protein)
- HNRNPH1 (heterogeneous nuclear ribonucleoprotein H1)
- KIF20A (kinesin family member 20A)
- TNRC6C (trinucleotide repeat containing adaptor 6C)
- SAMD4B (sterile alpha motif domain containing 4B)
- NINL (ninein like)
- PAN2 (poly(A) specific ribonuclease subunit PAN2)
- HNRNPL (heterogeneous nuclear ribonucleoprotein L)
- MKRN2 (makorin ring finger protein 2)
- ASF1B (anti-silencing function 1B histone chaperone)
- CELF1 (CUGBP Elav-like family member 1)
- ASF1A (anti-silencing function 1A histone chaperone)
- SVIL (supervillin)
- RBMS1 (RNA binding motif single stranded interacting protein 1)
- UBAP2L (ubiquitin associated protein 2 like)
